# PMC3145766-pone.0022856.s007.xlsx-Down-reg-overrep-bp-BINGO-Unnamed 13

Organism: Homo sapiens
Source: Enrichr library Rummagene signatures
Set type: gene sets mined from supplementary tables of open-access papers
Resource: https://rummagene.com/

Labelled down (9):
ATG4C, CBS, FREM2, GTF2E1, MAK16, MRPL15, RASL11B, RPLP1, TM9SF3

Study: PMC3145766
